Organism: Homo sapiens
Source: Harmonizome dataset Pathway Commons Protein-Protein Interactions
Set type: interacting protein
Association: protein-protein associations from low-throughput or high-throughput protein-protein interaction data
Measurement: association by data aggregation

Genes (139):
- ABO (ABO, alpha 1-3-N-acetylgalactosaminyltransferase and alpha 1-3-galactosyltransferase)
- ACTB (actin beta)
- ACTG1 (actin gamma 1)
- ACTN1 (actinin alpha 1)
- ACTN4 (actinin alpha 4)
- ACTR10 (actin related protein 10)
- ACTR1A (actin related protein 1A)
- ACTR1B (actin related protein 1B)
- ANXA11 (annexin A11)
- ANXA6 (annexin A6)
- AP2B1 (adaptor related protein complex 2 subunit beta 1)
- AP3D1 (adaptor related protein complex 3 subunit delta 1)
- AP3S1 (adaptor related protein complex 3 subunit sigma 1)
- ARF1 (ARF GTPase 1)
- ARF5 (ARF GTPase 5)
- ARHGEF7 (Rho guanine nucleotide exchange factor 7)
- ATXN1 (ataxin 1)
- CAND1 (cullin associated and neddylation dissociated 1)
- CAPZA1 (capping actin protein of muscle Z-line subunit alpha 1)
- CAPZB (capping actin protein of muscle Z-line subunit beta)
- CARMIL1 (capping protein regulator and myosin 1 linker 1)
- CCDC22 (CCC complex scaffolding subunit CCDC22)
- CCDC93 (CCC complex scaffolding subunit CCDC93)
- CD2AP (CD2 associated protein)
- CD44 (CD44 molecule (IN blood group))
- CD46 (CD46 molecule)
- CD81 (CD81 molecule)
- CD9 (CD9 molecule)
- CDC42 (cell division cycle 42)
- CDC42BPB (CDC42 binding protein kinase beta)
- CDK1 (cyclin dependent kinase 1)
- CFL1 (cofilin 1)
- CHMP4B (charged multivesicular body protein 4B)
- CLDN3 (claudin 3)
- CLTC (clathrin heavy chain)
- CNN2 (calponin 2)
- CNOT1 (CCR4-NOT transcription complex subunit 1)
- CNOT12 (CCR4-NOT transcription complex subunit 12)
- COPB1 (coat protein complex I subunit beta 1)
- COPZ1 (coat protein complex I subunit zeta 1)
- CPNE1 (copine 1)
- CSE1L (chromosome segregation 1 like)
- CSK (C-terminal Src kinase)
- DCTN1 (dynactin subunit 1)
- DCTN3 (dynactin subunit 3)
- DCTN4 (dynactin subunit 4)
- DCTN6 (dynactin subunit 6)
- DNM2 (dynamin 2)
- DYNC1LI1 (dynein cytoplasmic 1 light intermediate chain 1)
- EML4 (EMAP like 4)
- EPB41L2 (erythrocyte membrane protein band 4.1 like 2)
- EZR (ezrin)
- FEN1 (flap structure-specific endonuclease 1)
- FKBP15 (FKBP prolyl isomerase family member 15)
- FLNA (filamin A)
- FLNB (filamin B)
- FLNC (filamin C)
- G3BP1 (G3BP stress granule assembly factor 1)
- GET4 (guided entry of tail-anchored proteins factor 4)
- HLA-A (major histocompatibility complex, class I, A)
- HLA-B (major histocompatibility complex, class I, B)
- IFIT5 (interferon induced protein with tetratricopeptide repeats 5)
- IPO7 (importin 7)
- IQGAP1 (IQ motif containing GTPase activating protein 1)
- IQGAP2 (IQ motif containing GTPase activating protein 2)
- ITGA2 (integrin subunit alpha 2)
- ITGA3 (integrin subunit alpha 3)
- ITGA6 (integrin subunit alpha 6)
- ITGB1 (integrin subunit beta 1)
- ITGB4 (integrin subunit beta 4)
- KIF5B (kinesin family member 5B)
- KPNB1 (karyopherin subunit beta 1)
- LDHA (lactate dehydrogenase A)
- LRRC57 (leucine rich repeat containing 57)
- LRRFIP1 (LRR binding FLII interacting protein 1)
- MAGED2 (MAGE family member D2)
- MAP4 (microtubule associated protein 4)
- MARCKSL1 (MARCKS like 1)
- MSN (moesin)
- MX1 (MX dynamin like GTPase 1)
- MYH14 (myosin heavy chain 14)
- MYH9 (myosin heavy chain 9)
- MYL12A (myosin light chain 12A)
- MYL6 (myosin light chain 6)
- MYL6B (myosin light chain 6B)
- MYO1D (myosin ID)
- NAA15 (N-alpha-acetyltransferase 15, NatA auxiliary subunit)
- NACA (nascent polypeptide associated complex subunit alpha)
- PLEC (plectin)
- PLEKHO2 (pleckstrin homology domain containing O2)
- PLXNB2 (plexin B2)
- PRRC1 (proline rich coiled-coil 1)
- PTGFRN (prostaglandin F2 receptor inhibitor)
- RAB11A (RAB11A, member RAS oncogene family)
- RAB1A (RAB1A, member RAS oncogene family)
- RAB21 (RAB21, member RAS oncogene family)
- RAB5B (RAB5B, member RAS oncogene family)
- RAB5C (RAB5C, member RAS oncogene family)
- RAB7A (RAB7A, member RAS oncogene family)
- RAB8A (RAB8A, member RAS oncogene family)
- RABL6 (RAB, member RAS oncogene family like 6)
- RAC1 (Rac family small GTPase 1)
- RAC2 (Rac family small GTPase 2)
- RACK1 (receptor for activated C kinase 1)
- RALB (RAS like proto-oncogene B)
- RANGAP1 (Ran GTPase activating protein 1)
- RDX (radixin)
- RHOC (ras homolog family member C)
- RHOG (ras homolog family member G)
- RPRD1B (regulation of nuclear pre-mRNA domain containing 1B)
- SAMHD1 (SAM and HD domain containing deoxynucleoside triphosphate triphosphohydrolase 1)
- SARNP (SAP domain containing ribonucleoprotein)
- SEPTIN11 (septin 11)
- SEPTIN2 (septin 2)
- SEPTIN7 (septin 7)
- SEPTIN9 (septin 9)
- SH3KBP1 (SH3 domain containing kinase binding protein 1)
- SLK (STE20 like kinase)
- SNX2 (sorting nexin 2)
- SPTAN1 (spectrin alpha, non-erythrocytic 1)
- SPTBN1 (spectrin beta, non-erythrocytic 1)
- SRP14 (signal recognition particle 14)
- SRP54 (signal recognition particle 54)
- SRP68 (signal recognition particle 68)
- SRP72 (signal recognition particle 72)
- SSRP1 (structure specific recognition protein 1)
- STX3 (syntaxin 3)
- TPD52 (tumor protein D52)
- TRAPPC3 (trafficking protein particle complex subunit 3)
- TRIM28 (tripartite motif containing 28)
- UBC (ubiquitin C)
- VPS35 (VPS35 retromer complex component)
- VPS4B (vacuolar protein sorting 4 homolog B)
- VSNL1 (visinin like 1)
- WASHC1 (WASH complex subunit 1)
- WASHC2A (WASH complex subunit 2A)
- WASHC3 (WASH complex subunit 3)
- WASHC4 (WASH complex subunit 4)
- WASHC5 (WASH complex subunit 5)

Set: FAM21C
family with sequence similarity 21, member C.  (NCBI Entrez Gene Database, 253725)
Link: http://www.ncbi.nlm.nih.gov/gene/253725
